Term: ICD10:G37
Species: Homo sapiens
Database: DISEASES (Jensen lab), knowledge channel; confidence from 1 to 5

Genes annotated directly: confidence 5, MedlinePlus (6):
IL2RA, HLA-DRB1, CYP27B1, TNFRSF1A, IL7R, ABCD1
